# PIGR

Organism: Homo sapiens
Source: miEAA, NPInter mature

microRNAs (10):
- hsa-miR-4257
- hsa-miR-1267
- hsa-miR-516b-3p
- hsa-miR-3148
- hsa-miR-877-3p
- hsa-miR-593-3p
- hsa-miR-767-3p
- hsa-miR-590-3p
- hsa-miR-3125
- hsa-miR-650
